associative learning
Mus musculus, Gene Ontology annotations

Learning by associating a stimulus (the cause) with a particular outcome (the effect).

Identifier: GO:0008306
Synonyms: classical conditioning; conditional learning; conditional response; Pavlovian conditioning
Parent terms: is a learning
Child terms with annotated genes: conditioned taste aversion (7); olfactory learning (6); visual learning (79); conditioned place preference (15)
Aspect: biological process
Evidence codes: IBA biological aspect of ancestor; IDA direct assay; IEA electronic annotation; IGI genetic interaction; IMP mutant phenotype; ISO sequence orthology

Genes annotated directly (38):
- Abl1 (Abl proto-oncogene 1, non-receptor tyrosine kinase): involved in, IEA
- Asic1 (acid-sensing ion channel 1): acts upstream of or within, IMP PMID:11988176
- Brsk1 (BR serine/threonine kinase 1): involved in, IMP PMID:26444684
- Btg2 (BTG anti-proliferation factor 2): acts upstream of or within, IMP PMID:20020054
- Cdk5 (cyclin dependent kinase 5): acts upstream of or within, IMP PMID:11978846
- Chrna7 (cholinergic receptor, nicotinic, alpha polypeptide 7): acts upstream of or within, IGI with Chrnb2 PMID:15541879; IMP PMID:15922075
- Chrnb2 (cholinergic receptor nicotinic beta 2 subunit): acts upstream of or within, IGI with Chrna7 PMID:15541879
- Cln3 (CLN3 lysosomal/endosomal transmembrane protein, battenin): acts upstream of or within, IMP PMID:15885820
- Cln8 (CLN8 transmembrane ER and ERGIC protein): acts upstream of or within, IMP PMID:15885820
- Clstn2 (calsyntenin 2): involved in, IMP PMID:26171716
- Cntnap2 (contactin associated protein-like 2): involved in, IMP PMID:26158416
- Dbh (dopamine beta hydroxylase): acts upstream of or within, IMP PMID:9189272
- Drd1 (dopamine receptor D1): acts upstream of or within, IMP PMID:9692749 | involved in, IDA PMID:40335693; ISO; IEA
- Drd2 (dopamine receptor D2): acts upstream of or within, IMP PMID:12084937; IMP PMID:12182883; IMP PMID:15061865 | involved in, IDA PMID:40335693
- Drd5 (dopamine receptor D5): acts upstream of or within, IMP PMID:15696326 | involved in, IEA
- Gabra5 (gamma-aminobutyric acid type A receptor subunit alpha 5): acts upstream of or within, IMP PMID:12084936
- Grin1 (glutamate receptor, ionotropic, NMDA1 (zeta 1)): acts upstream of or within, IMP PMID:12040087; IMP PMID:12718863; IMP PMID:21813695
- Grin2a (glutamate receptor, ionotropic, NMDA2A (epsilon 1)): involved in, IEA
- Grm7 (glutamate receptor, metabotropic 7): acts upstream of or within, IMP PMID:16775145
- Htt (huntingtin): acts upstream of or within, IMP PMID:17284197
- Lgmn (legumain): involved in, IGI with UniProtKB:P10636 PMID:25326800
- Map1a (microtubule-associated protein 1 A): involved in, IMP PMID:26609151
- Mecp2 (methyl CpG binding protein 2): involved in, IMP PMID:26158416
- Neurod2 (neurogenic differentiation 2): acts upstream of or within, IMP PMID:16203979
- Nptx2 (neuronal pentraxin 2): acts upstream of or within, IMP PMID:18057201
- Nrgn (neurogranin): involved in, IEA
- Ppt1 (palmitoyl-protein thioesterase 1): acts upstream of or within, IMP PMID:15885820
- Rapgef3 (Rap guanine nucleotide exchange factor (GEF) 3): involved in, IMP PMID:26158416
- Reln (reelin): involved in, IDA PMID:21852430; IMP PMID:21852430
- Rin1 (Ras and Rab interactor 1): acts upstream of or within, IMP (occurs in amygdala) PMID:12574403
- Shank1 (SH3 and multiple ankyrin repeat domains 1): involved in, IMP PMID:18272690; IBA; IEA
- Shank3 (SH3 and multiple ankyrin repeat domains 3): involved in, IMP PMID:26158416; IBA; IEA
- Slc6a1 (solute carrier family 6 (neurotransmitter transporter, GABA), member 1): acts upstream of, IMP (happens during juvenile stage; happens during prime adult stage) PMID:11742587; IMP (happens during juvenile stage) PMID:15106822
- Snap25 (synaptosomal-associated protein 25): acts upstream of or within, IMP PMID:23064108
- Specc1 (sperm antigen with calponin homology and coiled-coil domains 1): acts upstream of or within, IMP PMID:22846151
- Srf (serum response factor): acts upstream of or within, IMP PMID:16600861
- Tnr (tenascin R): acts upstream of or within, IMP PMID:12882316
- Tsc1 (TSC complex subunit 1): involved in, IMP PMID:26158416

Genes annotated directly: involved in, ISO; IEA (5):
Ucn Ntsr1 Crh Pgrmc1 Tacr1

Genes annotated directly: involved in, ISO (10):
- Grin2b (glutamate receptor, ionotropic, NMDA2B (epsilon 2))
- Shank2 (SH3 and multiple ankyrin repeat domains 2)
- Adrb2 (adrenergic receptor, beta 2)
- Nr3c1 (nuclear receptor subfamily 3, group C, member 1)
- App (amyloid beta precursor protein)
- Agt (angiotensinogen)
- Glp1r (glucagon-like peptide 1 receptor)
- Tac1 (tachykinin 1)
- Grm5 (glutamate receptor, metabotropic 5)
- Drd4 (dopamine receptor D4)

Further genes annotated to more specific terms (88):
Abca7 Abcc8 Abl2 Adam2 Adcy3 Adra1b Ahr Ap1s2 Apbb1 Atp1a2 Atp1a3 Atxn1 B4galt2 Bdnf Braf Cacna1c Cacna1e Cartpt Cck Chrd Ckap5 Cntnap3 Comt Creb1 Crhr1
Csmd1 Ctns Dcdc2a Ddhd2 Deaf1 Drd3 Fos Foxb1 Ghrl Gria1 Gria2 Gsk3b Gucy2d Hif1a Hmgcr Hrh1 Hrh2 Idua Ift20 Itgb1 Kit Kmt2a Kras Lrrn4 Meis2
Mtor Mup20 Ndrg4 Neto1 Nf1 Nlgn3 Nog Nps Nptn Nts Oprk1 Oprl1 Pde1b Pde8b Pianp Pias1 Pln Ppp1r1b Rag1 Rgs14 Ric8a Sct Sgk1 Sigmar1 Slc1a1
Slc6a4 Slc7a11 Srcin1 Syngap1 Synpo Tacr3 Tafa2 Tanc1 Tbr1 Tpbg Ttc36 Tuba1a Zzef1
